Organism: Homo sapiens
Source: ChEA3 tissue library, colon
Content: genes co-expressed with the factor in samples of this tissue

Co-expressed genes (300):
BRWD1, TMEM161B, VPS13A, ARAP2, USP34, ZNF780B, CCDC171, GPR22, STXBP4, SPICE1, MKLN1, MYO9A, SHPRH, MGA, BAZ2B, ARID2, ALMS1, SMG1, SMG1P1, PHF3, TTN, ANKRD36C, RP11-1023L17.1, PFN1P2, DMXL2,
LRBA, CENPC, NF1, CEP295, RP11-33B1.1, ZNF782, TRPM7, ANKRD18A, LRP2BP, BIRC6, UBN2, ICE2, BDP1, ERCC6L2, ZGRF1, CCDC66, SCLT1, PIK3C3, PIAS2, ZBED6, ATR, ZBTB37, ZNF460, ANKRD36, THADA,
RAPGEF6, ARHGAP11B, TULP4, DNAJB14, SUZ12P1, RALGAPA1, PHF20L1, SBF2, AC069063.2, CEP192, INSYN2A, TBC1D32, RP11-18B3.2, AFG2A, KRABD5, MCM9, AC002543.2, PPIP5K2, CPLANE1, PCNX4, ZNF518A, ZNG1A, N4BP2L2, ANKRD36B, RP11-124L9.2,
ULK4, PAXBP1, RIF1, AC159540.14, KDM5A, SREK1, ZNF587B, DLEU1, LRRC37A4P, TTC21B, FBXO22, ZNF644, ZNF292, RANBP17, POLK, BRCA2, ARIH1, VPS13B, SYNE2, SMG1P3, PIGFP2, G2E3, RICTOR, GRIN2B, UBE2Q2P2,
ZBTB20, AQR, AHI1, ZNF407, ZFYVE16, TUT4, RBM41, VWA8, RP3-472M2.2, ZNF252P, ZNF594, TAS2R43, CEP350, TAOK1, TAS2R31, AC092881.1, TAS2R18P, ATM, CNOT2, PGGT1B, RABGAP1L, LRIG2, TBL1XR1, RP4-814D15.1, ZZZ3,
BRIP1, INTS6, RP11-5N19.3, BPTF, DST, SNX18P3, SMG1P6, SMAD2, DNAH14, WDFY3, BLTP1, NHLRC2, CHD1, GUSBP2, RP11-673D15.8, MDN1, HELLS, USP25, SLC4A7, TIAM2, ZNF519, SMG1P7, RBM12B, ZNF776, TAS2R46,
KIF27, FBXL4, MEGF11, LARP1B, MED13, ZC3H6, C1GALT1P1, VCPIP1, UBR5, RP11-420K10.1, PHIP, SLK, VDAC1P8, TAS2R30, NKTR, ASB14, ZNF207, ALG10B, USP33, ZDHHC21, TAS2R4, ADGRV1, CTD-2566J3.2, BRWD3, SCAF11,
MMS22L, ANKRD26, RBM26, STK3, HMBOX1, RP11-1264N5.1, SNX13, MYSM1, TATDN1P1, CEP290, USP49, CYP19A1, CEP162, EDRF1, LINC01347, TEX9, SETX, ZNF616, CTD-2026D20.3, ZNF708, FAT1, ARID1B, RP11-646I6.3, ZNF121, CAPS2,
ZNF100, GAN, TYW5, TOR1AIP2, FER, DICER1, RSRC1, MON2, ZNF451, AP004290.1, CSPP1, VPS8, VTI1A, DNAH6, TAS2R50, PCM1, PUS7L, GEN1, BRD10, HELZ, RP11-767L7.1, UGGT2, TAS2R63P, LRRTM2, ATRX,
CCSER1, RIC1, SMG1P5, KNTC1, FLVCR1, AP000769.1, COL6A6, RP5-1021I20.4, NECTIN3, RP3-354N19.3, MYCBP2, RP11-252A24.2, RBM15, MIS18BP1, ZNF680, UBE3A, RAB3GAP2, DDHD1, CEP135, ZFYVE26, AC005042.2, CLASP2, FSIP2, RP11-384B12.3, YTHDC2,
SLC60A2, ATAD5, NBAS, PRR4, DMXL1, DPY19L4, SLC25A14P1, TRIM33, CFAP70, DZIP3, PTPN4, PPP1R9A, ASH1L, ZNF788P, KIF20B, BRAF, POLHP1, CPSF6, ZNF765, MPHOSPH9, TMEM182, NBPF9, SRBD1, MAGI1, EVI5,
GULP1, FAM204A, TAS2R19, SMG1P2, ANGEL2, RP11-641C17.4, USP24, TRIM13, AC003989.4, NRIP1, INO80D, ZNF969P, RP11-506H20.2, NBPF12, HSPD1P11, ZNF714, SCAPER, ATAD2B, MPP7, AC104389.31, ZNF678, UBA6, SPP2, SMC5, CHD2

Transcription factor: LCORL (ligand dependent nuclear receptor corepressor like)
